regulation of interleukin-1 beta production
Mus musculus, miEAA, miRPathDB GO Biological process mature

microRNAs (2):
- mmu-miR-1943-5p
- mmu-miR-369-5p
